# common lymphoid progenitor

Organism: Danio rerio
Source: FishEnrichr library Phenotype GeneRIF
Set type: genes linked to the term through PubMed papers that mention both

Genes (11):
ak2, cd79a, dpy30, fam49a, gfi1aa, gfi1b, lef1, ndrg1b, nlk2, ptenb, tp53
